Disease: Secondary malignant neoplasm of pancreas
Species: Homo sapiens
Database: DisGeNET, all sources
UMLS: C0346976
Class: Neoplastic Process

Score below 0.1, mostly text-mined (69):
ERBB2 EGFR KRAS BRCA2 EPHA2 IGF1 PLAU SPARC TP53 ALB ALK ATM BRCA1 CALR CAV1 CDX2 CRP CSF2 EPS8 ERBB4 ERCC2 FUT3 GEM GRB7 PDIA3
HSPB1 HSPB2 HSPE1 IDH1 IGFBP1 JAK2 MMP2 MUC5AC NAP1L1 PAK1 PAWR PGAM1 SERPINA1 PLAUR RAD51 MAP2K4 ZEB1 TGFB1 TIMP3 TJP1 TWIST1 VDR VEGFA WT1 LEPQTL1
PSCA NRP1 HSPB3 F2RL3 OPTN MSLN YAP1 HPSE NMU MMRN1 KRT20 PBK DUSP28 PWAR4 LIAT1 GTF2H5 MIR100 MIR106B MIR1271
